antennal development (GO:0007469)
Drosophila melanogaster, FlyEnrichr library GO Biological Process 2018

Set type: genes annotated to a Gene Ontology biological process

Genes (24):
- ck (crinkled)
- ato (atonal)
- Asx (Additional sex combs)
- danr (distal antenna-related)
- disco (disconnected)
- C15 (C15)
- sn (singed)
- Egfr (Epidermal growth factor receptor)
- al (aristaless)
- hid (head involution defective)
- fry (furry)
- Dlip3 (Dorsal interacting protein 3)
- Diap1 (Death-associated inhibitor of apoptosis 1)
- dan (distal antenna)
- eyg (eyegone)
- Poxn (Pox neuro)
- trc (tricornered)
- ss (spineless)
- sha (shavenoid)
- Dll (Distal-less)
- ct (cut)
- f (forked)
- lz (lozenge)
- Delta (delta)
